# 2,3-dihydroxybenzoate--[aryl-carrier protein] ligase activity

Organism: Escherichia coli K-12
Source: Gene Ontology annotations
Aspect: molecular function
Evidence codes: EXP inferred from experiment; IDA direct assay; IEA electronic annotation

Catalysis of the reaction: 2,3-dihydroxybenzoate + ATP + holo-[ACP] = 2,3-dihydroxybenzoyl-[ACP] + AMP + diphosphate.

Genes annotated directly (1):
- entE (2,3-dihydroxybenzoate-AMP ligase): enables, EXP PMID:10688898; EXP PMID:16567620; EXP PMID:19852513; EXP PMID:20359185; 3 more

Complexes and other annotated entities (1):
- entAE 2,3-dihydroxybenzoate-AMP ligase complex: enables, IDA PMID:21166461

Identifier: GO:0008668
Parent terms: is a acid-thiol ligase activity
